# Multiple Acyl Coenzyme A Dehydrogenase Deficiency

Organism: Homo sapiens
Source: Enrichr library DisGeNET
Set type: genes associated with a disease
Resource: https://www.disgenet.org

Genes (12):
APRT, CSF3, ETFA, ETFB, ETFDH, FLAD1, GSR, HSD17B6, MADD, SYNGAP1, TEAD2, TXNRD1
